# NR1H4 (nuclear receptor subfamily 1 group H member 4)

Organism: Homo sapiens
Source: DoRothEA, low-confidence levels D and E
Confidence scale: A (highest, curated) to E (lowest, predicted from motifs or co-expression)

Confidence D, negative mode of regulation (4):
- EDN1 (endothelin 1)
- ABCC4 (ATP binding cassette subfamily C member 4 (PEL blood group))
- CYP7A1 (cytochrome P450 family 7 subfamily A member 1)
- UGT2B4 (UDP glucuronosyltransferase family 2 member B4)

Confidence D, positive mode of regulation (18):
- HSD3B2 (hydroxy-delta-5-steroid dehydrogenase, 3 beta- and steroid delta-isomerase 2)
- FGF19 (fibroblast growth factor 19)
- NR1I2 (nuclear receptor subfamily 1 group I member 2)
- INS (insulin)
- KRT13 (keratin 13)
- RELA (RELA proto-oncogene, NF-kB subunit)
- FABP6 (fatty acid binding protein 6)
- VEGFA (vascular endothelial growth factor A)
- NR0B2 (nuclear receptor subfamily 0 group B member 2)
- NFKB1 (nuclear factor kappa B subunit 1)
- SCARB1 (scavenger receptor class B member 1)
- PLTP (phospholipid transfer protein)
- KLF11 (KLF transcription factor 11)
- SLCO1B3 (solute carrier organic anion transporter family member 1B3)
- STK11 (serine/threonine kinase 11)
- ABCB11 (ATP binding cassette subfamily B member 11)
- ABCB4 (ATP binding cassette subfamily B member 4)
- DCN (decorin)
